Compound: milnacipran
Species: Homo sapiens
Database: DrugCentral

Targets (4):
- GRIN2A (glutamate ionotropic receptor NMDA type subunit 2A): pIC50 5.2; ion channel
- SLC6A2 (solute carrier family 6 member 2): inhibitor; mechanism of action; pKi 7.6; transporter
- SLC6A3 (solute carrier family 6 member 3): pIC50 5.21; transporter
- SLC6A4 (solute carrier family 6 member 4): inhibitor; mechanism of action; pKi 7.29; transporter
